GO term: endoplasmic reticulum tubular network maintenance
Species: Homo sapiens
Database: Gene Ontology annotations
Description: The organization process that preserves the endoplasmic reticulum (ER) tubular network in a stable functional or structural state. The ER tubular network is the ER part that comprises the membranes with high curvature in cross-section.
Identifier: GO:0071788
Synonyms: ER tubular network maintenance
Parent terms: is a cellular component maintenance; is a endoplasmic reticulum tubular network organization
Aspect: biological process
Evidence codes: IMP mutant phenotype

Genes annotated directly (1):
- LNPK (lunapark, ER junction formation factor): involved in, IMP PMID:25548161; IMP PMID:27619977
